# LOC101927746

Organism: Homo sapiens
Source: LncTarD

Positively regulated targets (1):
- SSRP1 (structure specific recognition protein 1): Colorectal cancer, ceRNA(miR-584-3p), cancer progression(+); PMID 30616889
